ML237 Analog
Homo sapiens, Probes & Drugs

Targets (9):
- TGR: biochemical pActivity 4.35
- HPGD (15-hydroxyprostaglandin dehydrogenase): biochemical pActivity 4.85
- HSD17B10 (hydroxysteroid 17-beta dehydrogenase 10): biochemical pActivity 4.5
- XBP1 (X-box binding protein 1): biochemical pActivity 6.8
- RORC (RAR related orphan receptor C): biochemical pActivity 4.6
- ALDH1A1 (aldehyde dehydrogenase 1 family member A1): biochemical pActivity 4.45
- MAPT (microtubule associated protein tau): biochemical pActivity 5.5
- KDM4E (lysine demethylase 4E): biochemical pActivity 4.8
- TSHR (thyroid stimulating hormone receptor): biochemical pActivity 4.7
